# positive regulation of (1->3)-beta-D-glucan biosynthetic process

Organism: Nakaseomyces glabratus CBS 138
Source: Gene Ontology annotations
Aspect: biological process
Evidence codes: IEA electronic annotation

Any process that increases the frequency, rate or extent of the chemical reactions and pathways resulting in the formation of (1->3)-beta-D-glucans.

Genes annotated directly (1):
- RHO1 (Rho family GTPase RHO1): acts upstream of or within, IEA

Identifier: GO:0060635
Synonyms: positive regulation of 1,3-beta-D-glucan biosynthetic process
Parent terms: is a positive regulation of macromolecule biosynthetic process; is a regulation of (1->3)-beta-D-glucan biosynthetic process; is a positive regulation of carbohydrate metabolic process
Regulates: positively regulates (1->3)-beta-D-glucan biosynthetic process
Child terms with annotated genes: positive regulation of regulation of ascospore wall (1->3)-beta-D-glucan biosynthetic process (1)
